Organism: Homo sapiens
Source: Harmonizome dataset InterPro Predicted Protein Domain Annotations
Set type: protein domain
Association: protein-protein domain associations by sequence similarity to domain signatures
Measurement: association by computational motif search

Genes (7):
- AARS1 (alanyl-tRNA synthetase 1)
- AARS2 (alanyl-tRNA synthetase 2, mitochondrial)
- MRPL39 (mitochondrial ribosomal protein L39)
- PTGES3L-AARSD1 (PTGES3L-AARSD1 readthrough)
- TARS1 (threonyl-tRNA synthetase 1)
- TARS2 (threonyl-tRNA synthetase 2, mitochondrial)
- TARS3 (threonyl-tRNA synthetase 3)

Gene list: Threonyl/alanyl tRNA synthetase, class II-like, putative editing domain
Link: https://www.ebi.ac.uk/interpro/entry/IPR018163
